Organism: Homo sapiens
Source: Harmonizome dataset GO Molecular Function Annotations 2023
Set type: molecular function
Association: gene-molecular function associations from curated gene annotations
Measurement: association by literature curation

Genes (35):
COXFA4 NDUFA1 NDUFA10 NDUFA12 NDUFA2 NDUFA3 NDUFA5 NDUFA6 NDUFA7 NDUFA8 NDUFA9 NDUFB1 NDUFB10 NDUFB2 NDUFB3 NDUFB4 NDUFB5 NDUFB6 NDUFB7 NDUFB8 NDUFB9 NDUFC1 NDUFC2 NDUFS1 NDUFS2
NDUFS3 NDUFS4 NDUFS5 NDUFS6 NDUFS7 NDUFS8 NDUFV1 NDUFV2 NDUFV3 NQO1

Set: NADH dehydrogenase (quinone) activity
Catalysis of the reaction: NADH + H+ + a quinone = NAD+ + a quinol. (Gene Ontology, GO_0050136)
Link: http://amigo.geneontology.org/amigo/term/GO:0050136
